# outer ear morphogenesis

Organism: Rattus norvegicus
Source: Gene Ontology annotations
Aspect: biological process
Evidence codes: ISO sequence orthology

The process in which the anatomical structures of the outer ear are generated and organized. The outer ear is the part of the ear external to the tympanum (eardrum). It consists of a tube (the external auditory meatus) that directs sound waves on to the tympanum, and may also include the external pinna, which extends beyond the skull.

Genes annotated directly (2):
- Zic3 (Zic family zinc finger 3): involved in, ISO
- Hoxa1 (homeobox A1): involved in, ISO

Genes annotated directly: acts upstream of or within, ISO (7):
- Eya1 (EYA transcriptional coactivator and phosphatase 1)
- Fgfr1 (Fibroblast growth factor receptor 1)
- Gas1 (growth arrest-specific 1)
- Mapk1 (mitogen activated protein kinase 1)
- Mapk3 (mitogen activated protein kinase 3)
- Prkra (protein activator of interferon induced protein kinase EIF2AK2)
- Tbx1 (T-box transcription factor 1)

Identifier: GO:0042473
Parent terms: is a embryonic morphogenesis; part of ear morphogenesis
